studt
Homo sapiens, Harmonizome dataset GeneRIF Biological Term Annotations

Set type: biological term
Association: gene-biological term associations from literature-supported statements describing functions of genes
Measurement: association by literature curation

Genes (9):
PEX7, QPCT, PTGS2, CCL2, GLS, HTR2A, SNCA, VEGFA, SLC6A2
